Organism: Homo sapiens
Source: Probes & Drugs

Targets (6):
- ALOX15 (arachidonate 15-lipoxygenase): biochemical pActivity 5.4
- CASP1 (caspase 1): biochemical pActivity 5.4
- CASP7 (caspase 7): biochemical pActivity 5.5
- CYP1A2 (cytochrome P450 family 1 subfamily A member 2): biochemical pActivity 5.3
- CYP2D6 (cytochrome P450 family 2 subfamily D member 6 (gene/pseudogene)): biochemical pActivity 5.9
- HSD17B10 (hydroxysteroid 17-beta dehydrogenase 10): biochemical pActivity 5.75

Compound: PAPAVEROLINE
